Compound: OXIDOPAMINE HYDROCHLORIDE
Species: Homo sapiens
Database: DGIdb

Targets (17):
- APEX1 (apurinic/apyrimidinic endodeoxyribonuclease 1): DTC
- CBX1 (chromobox 1): DTC
- FEN1 (flap structure-specific endonuclease 1): DTC
- GLS (glutaminase): DTC
- KDM4A (lysine demethylase 4A): DTC
- KDM4E (lysine demethylase 4E): DTC
- KMT2A (lysine methyltransferase 2A): DTC
- MAPT (microtubule associated protein tau): DTC
- MEN1 (menin 1): DTC
- PLK1 (polo like kinase 1): DTC
- POLH (DNA polymerase eta): DTC
- POLK (DNA polymerase kappa): DTC
- RAD52 (RAD52 DNA repair protein): DTC
- RECQL (RecQ like helicase): DTC
- TDP1 (tyrosyl-DNA phosphodiesterase 1): DTC
- USP1 (ubiquitin specific peptidase 1): DTC
- VDR (vitamin D receptor): DTC
